# EXOC7

Organism: Homo sapiens
Source: miEAA, NPInter precursor

microRNAs (3):
hsa-mir-148a, hsa-mir-148b, hsa-mir-320a
